# regulation of macrophage inflammatory protein 1 alpha production

Organism: Macaca mulatta
Source: Gene Ontology annotations
Aspect: biological process
Evidence codes: IEA electronic annotation

Any process that modulates the frequency, rate, or extent of production of macrophage inflammatory protein 1 alpha.

Genes annotated directly (1):
- TREM2 (triggering receptor expressed on myeloid cells 2): involved in, IEA

Further genes annotated to more specific terms (3):
MEFV TRPV4 ARG2

Identifier: GO:0071640
Synonyms: regulation of CCL3 production; regulation of chemokine (C-C motif) ligand 3 production; regulation of MIP-1a production
Parent terms: is a regulation of chemokine production
Regulates: regulates macrophage inflammatory protein-1 alpha production
Child terms with annotated genes: negative regulation of macrophage inflammatory protein 1 alpha production (2); positive regulation of macrophage inflammatory protein 1 alpha production (1)
